Disease: C9orf72 frontotemporal dementia and/or amyotrophic lateral sclerosis
Species: Danio rerio
Database: Alliance of Genome Resources disease annotations
Description: An amyotrophic lateral sclerosis that has material basis in mutation in the C9ORF72 gene on chromosome 9. It is characterized by adult onset of either frontotemporal dementia and/or amyotrophic lateral sclerosis.
Identifier: DOID:0060213
Synonyms: C9orf72-FTD/ALS; frontotemporal dementia and/or amyotrophic lateral sclerosis 1; FTDALS1
Parent terms: is a Frontotemporal Dementia and/or Amyotrophic Lateral Sclerosis
Evidence codes: IEA electronic annotation

Associated genes (1):
- zgc:100846 (zgc:100846): implicated via orthology, IEA based on C9orf72 (Hsa)
